Organism: Homo sapiens
Source: DSigDB
Evidence: kinase inhibitor profiling, GSK panel

Targets (2):
- PLK1 (polo like kinase 1): 6.57% of control activity at 0.1uM; 3.73% of control activity at 1uM
- STK10 (serine/threonine kinase 10): 11.7% of control activity at 1uM

Compound: GW843682X
